COPII-coated vesicle cargo loading
Dictyostelium discoideum, Gene Ontology annotations

The formation of a macromolecular complex between the COPII coat proteins and proteins and/or lipoproteins that are going to be transported by the COPII vesicle to the Golgi.

Identifier: GO:0090110
Synonyms: cargo loading into COPII vesicle; cargo loading into COPII-coated vesicle; cargo selection into COPII-coated vesicle
Parent terms: is a vesicle cargo loading; is a intracellular transport; part of COPII-coated vesicle budding
Aspect: biological process
Evidence codes: IBA biological aspect of ancestor

Genes annotated directly: involved in, IBA (7):
DDB_G0282209 sec24l sec24 sec23 sec31 DDB_G0292396 DDB_G0271044
